# BRD8 (bromodomain containing 8)

Organism: Homo sapiens
Source: TransmiR v3, ChIP-seq

Level 1: binding at a predicted promoter (29):
hsa-mir-6829, hsa-mir-6828, hsa-mir-6826, hsa-mir-10396a, hsa-mir-330, hsa-mir-4746, hsa-mir-10a, hsa-mir-4728, hsa-mir-4267, hsa-mir-6724-1, hsa-mir-3137, hsa-mir-3615, hsa-mir-6748, hsa-mir-6881, hsa-mir-3648-2, hsa-mir-10401, hsa-mir-3648-1, hsa-mir-4323, hsa-mir-12136, hsa-mir-5708, hsa-mir-371b, hsa-mir-6724-3, hsa-mir-12114, hsa-mir-5703, hsa-mir-6784,
hsa-mir-9-3, hsa-mir-483, hsa-mir-12124, hsa-mir-6757

Level 2: binding at a promoter supported by high-throughput data (9):
- hsa-mir-1180
- hsa-mir-147b
- hsa-mir-4424
- hsa-mir-4448
- hsa-mir-4461
- hsa-mir-4485
- hsa-mir-4512
- hsa-mir-4784
- hsa-mir-6879
